Organism: Mus musculus
Source: Mouse Genome Informatics, Mammalian Phenotype annotations of single-gene genotypes

Genes whose perturbation gives this phenotype (42):
- B9d2 (B9 protein domain 2): B9d2<tm1a(EUCOMM)Wtsi>/B9d2<tm1a(EUCOMM)Wtsi>
- Brd2 (bromodomain containing 2): Brd2<em1(IMPC)Wtsi>/Brd2<em1(IMPC)Wtsi>
- Ccr6 (C-C motif chemokine receptor 6): Ccr6<tm1Lira>/Ccr6<tm1Lira> PMID:19305396
- Cep55 (centrosomal protein 55): Cep55<em1.1Hyli>/Cep55<em1.1Hyli> PMID:33475699
- Chmp1a (charged multivesicular body protein 1A): Chmp1a<Gt(XC472)Byg>/Chmp1a<Gt(XC472)Byg> PMID:30044992
- Chtop (chromatin target of PRMT1): Chtop<tm1a(EUCOMM)Wtsi>/Chtop<tm1a(EUCOMM)Wtsi>
- Col18a1 (collagen, type XVIII, alpha 1): Col18a1<tm1Hms>/Col18a1<tm1Hms> PMID:15254016
- E2f5 (E2F transcription factor 5): E2f5<tm1Dli>/E2f5<tm1Dli> PMID:9553039
- En1 (engrailed 1): En1<tm1Alj>/En1<tm1Alj> PMID:7925010
- Erbb3 (erb-b2 receptor tyrosine kinase 3): Erbb3<tm1Gne>/Erbb3<tm1Gne> PMID:9362461
- Foxc1 (forkhead box C1): Foxc1<ch>/Foxc1<ch>
- Foxj1 (forkhead box J1): Foxj1<tm1Bph>/Foxj1<tm1Bph> PMID:9739041
- Gbx2 (gastrulation brain homeobox 2): Gbx2<tm1.1Mrt>/Gbx2<tm1.1Mrt> PMID:9247335
- Gli3 (GLI-Kruppel family member GLI3): Gli3<Xt>/Gli3<Xt> PMID:7976186
- Itgb1 (integrin beta 1 (fibronectin receptor beta)): Itgb1<tm2Son>/Itgb1<tm2Son> PMID:9553049
- Lipa (lipase A, lysosomal acid type): Lipa<tm1Hodu>/Lipa<tm1Hodu> PMID:11290820
- Lpo (lactoperoxidase): Lpo<em1Zlu>/Lpo<em1Zlu> PMID:34127712
- Lrp2 (low density lipoprotein receptor-related protein 2): Lrp2<tm1Her>/Lrp2<tm1Her> PMID:8710893
- Manba (mannosidase, beta A, lysosomal): Manba<tm1Khf>/Manba<tm1Khf> PMID:16377659
- Morc2a (microrchidia 2A): Morc2a<em1(IMPC)Wtsi>/Morc2a<em1(IMPC)Wtsi>
- Nek1 (NIMA (never in mitosis gene a)-related expressed kinase 1): Nek1<kat>/Nek1<kat> PMID:9070925; Nek1<kat-2J>/Nek1<kat-2J> PMID:9070925
- Neu1 (neuraminidase 1): Neu1<tm1Adz>/Neu1<tm1Adz> PMID:12023988
- Patz1 (POZ (BTB) and AT hook containing zinc finger 1): Patz1<tm1Pchi>/Patz1<tm1Pchi> PMID:22886576
- Pax2 (paired box 2): Pax2<1Neu>/Pax2<1Neu> PMID:8943028
- Pdcd6ip (programmed cell death 6 interacting protein): Pdcd6ip<tm1.2Adz>/Pdcd6ip<tm1.2Adz> PMID:27336173
- Pfdn5 (prefoldin 5): Pfdn5<nmf5a>/Pfdn5<nmf5a> PMID:20956523
- Plxnb2 (plexin B2): Plxnb2<tm1Rkun>/Plxnb2<tm1Rkun> PMID:17554007
- Prdm16 (PR domain containing 16): Prdm16<csp1>/Prdm16<csp1> PMID:20007998
- Psap (prosaposin): Psap<tm1Suz>/Psap<tm1Suz> PMID:9678511
- Psph (phosphoserine phosphatase): Psph<tm1a(EUCOMM)Hmgu>/Psph<tm1a(EUCOMM)Hmgu>
- Sdccag8 (serologically defined colon cancer antigen 8): Sdccag8<tm1e(EUCOMM)Wtsi>/Sdccag8<tm1e(EUCOMM)Wtsi> PMID:25088364
- Slc29a4 (solute carrier family 29 (nucleoside transporters), member 4): Slc29a4<tm1Jowg>/Slc29a4<tm1Jowg> PMID:23255610
- Slc4a10 (solute carrier family 4, sodium bicarbonate cotransporter-like, member 10): Slc4a10<tm1.1Cahb>/Slc4a10<tm1.1Cahb> PMID:18165320
- Smpd1 (sphingomyelin phosphodiesterase 1, acid lysosomal): Smpd1<tm1Wst>/Smpd1<tm1Wst> PMID:7600574
- Trip6 (thyroid hormone receptor interactor 6): Trip6<tm1.2Pher>/Trip6<tm1.2Pher> PMID:34620853
- Trp53bp2 (transformation related protein 53 binding protein 2): Trp53bp2<tm1Xlu>/Trp53bp2<tm1Xlu> PMID:20619750
- Trp73 (transformation related protein 73): Trp73<tm1(cre)Agof>/Trp73<tm1(cre)Agof> PMID:19805388
- Tubb2b (tubulin, beta 2B class IIB): Tubb2b<brdp>/Tubb2b<brdp> PMID:23727838
- Ulk4 (unc-51-like kinase 4): Ulk4<tm1Lex>/Ulk4<tm1Lex> PMID:21746835
- Wdr11 (WD repeat domain 11): Wdr11<Gt(Ayu21-KBW205)Imeg>/Wdr11<Gt(Ayu21-KBW205)Imeg> PMID:29263200
- Zfp423 (zinc finger protein 423): Zfp423<nur12>/Zfp423<nur12> PMID:17151198
- Zic5 (zinc finger protein of the cerebellum 5): Zic5<tm1Sia>/Zic5<tm1Sia> PMID:15736266

Further genes annotated to more specific terms (6):
Otx2, st, Lhx5, Apaf1, Fuz, Dmrta2

Phenotype: abnormal choroid plexus morphology
any structural anomaly of the infoldings of blood vessels of the pia mater covered by a thin coat of ependymal cells that form tufted projections into the third, fourth, and lateral ventricles of the brain; choroid plexuses secrete cerebrospinal fluid (CSF) and act as a filtration system, removing metabolic waste, foreign substances, and excess neurotransmitters from the CSF
Identifier: MP:0000820
Parent terms: is a abnormal tela choroidea morphology
Child terms with annotated genes: choroid plexus hyperplasia (1); absent choroid plexus (5)
